Organism: Danio rerio
Source: FishEnrichr library GO Biological Process GeneRIF
Set type: genes linked to the term through PubMed papers that mention both

Genes (9):
- klf8 (KLF transcription factor 8)
- sema4d (sema domain, immunoglobulin domain (Ig), transmembrane domain (TM) and short cytoplasmic domain, (semaphorin) 4D)
- rest (RE1-silencing transcription factor)
- gas7a (growth arrest specific 7a)
- vangl2 (VANGL planar cell polarity protein 2)
- tp53 (tumor protein p53)
- gbx2 (gastrulation brain homeobox 2)
- met (MET proto-oncogene, receptor tyrosine kinase)
- gbx1 (gastrulation brain homeobox 1)

Set: rhombomere development (GO:0021546)
